Organism: Homo sapiens
Source: Harmonizome dataset GO Biological Process Annotations 2015
Set type: biological process

Genes (257):
GAMT SETD7 PRDM12 CTCF RAB6A EEF2KMT TRMT11 NDUFAF7 ZCCHC4 PRDM7 TRMT13 TGS1 SETD9 RRP8 METTL1 PNMT WDR82 EZH1 LRTOMT METTL25 EEF1AKMT1 HENMT1 CMTR2 PRMT3 METTL21A
PCMTD1 MAT2B TDRD1 TRMT44 TYMS SETD1B RTF1 TRMT61A RAB3B ASZ1 PRDM13 BAZ2A METTL3 MRM2 DNMT1 TRDMT1 SUZ12 ASH2L DIMT1 KMT5A OCLN DNMT3A SMYD3 METTL6 EZH2
MRM1 METTL13 SMYD4 NSD2 ETF1 METTL2B METTL17 NTMT2 BTG2 COQ3 KDM1B SETDB1 SETDB2 EED KDM3A MEN1 TARBP1 LCMT1 SETD6 PRDM8 TYW3 TRMT1 METTL5 HNMT MECP2
SETD4 ATF7IP ETFBKMT TRMT10A PRDM1 ASMTL DPH5 CARM1 UHRF1 TPMT SETD3 PRDM6 FTSJ3 SNRPD3 CAMKMT TRMT5 EEF1AKMT2 CTR9 NDUFAF5 TRMT10C KMT5B COPRS METTL18 RAMAC RNMT
ASMT PRDM4 METTL16 PRMT7 FAM86C1P CHD5 KMT2D METTL21C HEMK2 ALDH1L2 GCSH RBBP5 MTAP EMG1 ALKBH8 ARID4A CXXC1 FOS EEF1AKMT3 NSUN3 KMT2E INMT DNMT3B TFB1M MAT2A
THUMPD3 METTL24 EHMT2 PRDM2 SMYD1 DNAAF10 DMAP1 KMT5C AHCY LCMT2 TRMT9B DOT1L KMT2A FKBP6 PRDM5 ZNF335 CMTR1 MRM3 METTL23 METTL14 PIWIL4 ALDH1L1 ZFP57 FBXO11 PRDM14
ARID4B SMYD5 EHMT1 GATAD2A CTCFL MTA2 NSD3 PEMT AMT DNMT3L METTL15 COQ5 ECE2 PAXIP1 GSPT1 NSUN2 WTAP ICMT PRDM11 BHMT PCMTD2 CSKMT BCDIN3D TDRD12 NSUN6
KDM6A THUMPD2 TRMT2B IRF4 FAM86B1 SPOUT1 AS3MT SATB1 TRMT1L PRMT1 GNMT NNMT RAB3D HEMK1 TDRD5 TDRD9 NOP2 SKIC8 SETD2 TRMT61B VCPKMT PLD6 PRMT2 PIWIL2 FAM86B2
MAT1A METTL22 PRMT9 MAEL MGMT TET3 PRDM9 METTL25B NSUN4 PCMT1 GNAS METTL4 SAMTOR TDRKH METTL2A ATRX GART FTSJ1 PICK1 TMT1A COMT PRDM15 NTMT1 TMT1B PRMT6
WDR4 CYP1A2 SETD1A SMYD2 PRMT5 MTR KMT2B BUD23 WDR5 TET2 MEPCE FBL SETMAR NSD1 BHMT2 MTRR TRIM28 SUV39H2 TRMT10B PRDM10 SMARCA4 OGT TFB2M TRMT112 NSUN5
ASH1L TRMT2A COMTD1 DPY30 KMT2C PRMT8 SUV39H1

Gene list: methylation
The process in which a methyl group is covalently attached to a molecule. (Gene Ontology, GO_0032259)
Link: http://amigo.geneontology.org/amigo/term/GO:0032259
